# Macrophage, Myocardium

Organism: Mus musculus
Source: CellMarker 2.0
Tissue: Myocardium
Condition: normal

Marker genes (3):
- Itgam (integrin alpha M): experiment (PMID 35132957)
- Fcgr1 (Fc receptor, IgG, high affinity I): experiment (PMID 35132957)
- Adgre1 (adhesion G protein-coupled receptor E1): experiment (PMID 35132957)

Cell Ontology: CL:0000235
Papers: Cardiac macrophages regulate isoproterenol-induced Takotsubo-like cardiomyopathy. JCI insight 2022 (PMID 35132957)
